# UDP-glucose metabolic process (GO:0006011)

Organism: Homo sapiens
Source: miEAA, GO Annotations indirect mature

microRNAs (73):
hsa-miR-106b-5p, hsa-miR-1237-5p, hsa-miR-130b-5p, hsa-miR-146a-5p, hsa-miR-146b-5p, hsa-miR-15a-5p, hsa-miR-16-5p, hsa-miR-193b-3p, hsa-miR-197-3p, hsa-miR-218-5p, hsa-miR-223-5p, hsa-miR-25-5p, hsa-miR-26b-5p, hsa-miR-297, hsa-miR-30a-3p, hsa-miR-30d-3p, hsa-miR-30e-3p, hsa-miR-3160-3p, hsa-miR-3180, hsa-miR-3180-3p, hsa-miR-3196, hsa-miR-32-5p, hsa-miR-329-5p, hsa-miR-335-3p, hsa-miR-346,
hsa-miR-377-5p, hsa-miR-3924, hsa-miR-3929, hsa-miR-424-3p, hsa-miR-4251, hsa-miR-4267, hsa-miR-4433a-3p, hsa-miR-4478, hsa-miR-4487, hsa-miR-4488, hsa-miR-455-3p, hsa-miR-4695-5p, hsa-miR-4697-5p, hsa-miR-4753-3p, hsa-miR-4768-3p, hsa-miR-4768-5p, hsa-miR-485-5p, hsa-miR-490-3p, hsa-miR-541-3p, hsa-miR-548ad-3p, hsa-miR-558, hsa-miR-567, hsa-miR-589-5p, hsa-miR-6086, hsa-miR-637,
hsa-miR-6499-3p, hsa-miR-6515-3p, hsa-miR-6516-5p, hsa-miR-654-5p, hsa-miR-658, hsa-miR-665, hsa-miR-6769a-5p, hsa-miR-6769b-5p, hsa-miR-6804-3p, hsa-miR-6809-3p, hsa-miR-6816-5p, hsa-miR-6817-3p, hsa-miR-6833-3p, hsa-miR-6846-5p, hsa-miR-6848-5p, hsa-miR-6852-5p, hsa-miR-6873-3p, hsa-miR-6884-5p, hsa-miR-7110-3p, hsa-miR-7153-5p, hsa-miR-7851-3p, hsa-miR-7977, hsa-miR-92a-2-5p
